# Aciduria

Organism: Homo sapiens
Source: Human Phenotype Ontology gene annotations

Excretion of urine with an acid pH, i.e., having an increased hydrogen ion concentration.

Genes with this phenotype in their diseases (2):
- MRPS2 (mitochondrial ribosomal protein S2): combined oxidative phosphorylation deficiency 36 (OMIM:617950)
- POLG (DNA polymerase gamma, catalytic subunit): mitochondrial DNA depletion syndrome 4a (OMIM:203700)

Further genes annotated to more specific terms (149):
- ACAD8 (acyl-CoA dehydrogenase family member 8)
- MT-ND2 (mitochondrially encoded NADH dehydrogenase 2)
- ALAD (aminolevulinate dehydratase)
- L2HGDH (L-2-hydroxyglutarate dehydrogenase)
- KIF1B (kinesin family member 1B)
- OXGR1 (oxoglutarate receptor 1)
- FOCAD (focadhesin)
- FH (fumarate hydratase)
- TMEM126B (transmembrane protein 126B)
- GCDH (glutaryl-CoA dehydrogenase)
- COQ4 (coenzyme Q4)
- PRDX1 (peroxiredoxin 1)
- PCCB (propionyl-CoA carboxylase subunit beta)
- ETFA (electron transfer flavoprotein subunit alpha)
- BTD (biotinidase)
- ALDH4A1 (aldehyde dehydrogenase 4 family member A1)
- COX16 (cytochrome c oxidase assembly factor COX16)
- HSPD1 (heat shock protein family D (Hsp60) member 1)
- PET117 (PET117 cytochrome c oxidase chaperone)
- UROC1 (urocanate hydratase 1)
- MVK (mevalonate kinase)
- SFXN4 (sideroflexin 4)
- HOGA1 (4-hydroxy-2-oxoglutarate aldolase 1)
- TEFM (transcription elongation factor, mitochondrial)
- HGD (homogentisate 1,2-dioxygenase)
- LYRM4 (LYR motif containing 4)
- ETHE1 (ETHE1 persulfide dioxygenase)
- MT-TL1 (mitochondrially encoded tRNA leucine 1 (UUA/G))
- IDH1 (isocitrate dehydrogenase (NADP(+)) 1)
- ETFB (electron transfer flavoprotein subunit beta)
- MCCC1 (methylcrotonyl-CoA carboxylase subunit 1)
- HADH (hydroxyacyl-CoA dehydrogenase)
- HACE1 (HECT domain and ankyrin repeat containing E3 ubiquitin protein ligase 1)
- MRPL39 (mitochondrial ribosomal protein L39)
- SLC52A2 (solute carrier family 52 member 2)
- PCCA (propionyl-CoA carboxylase subunit alpha)
- ACAD9 (acyl-CoA dehydrogenase family member 9)
- MMACHC (metabolism of cobalamin associated C)
- ALK (ALK receptor tyrosine kinase)
- BOLA3 (bolA family member 3)
- SLC25A4 (solute carrier family 25 member 4)
- NDUFA9 (NADH:ubiquinone oxidoreductase subunit A9)
- ALDH5A1 (aldehyde dehydrogenase 5 family member A1)
- LMO1 (LIM domain only 1)
- LDHD (lactate dehydrogenase D)
- ATPAF2 (ATP synthase mitochondrial F1 complex assembly factor 2)
- FBXL4 (F-box and leucine rich repeat protein 4)
- LIPT1 (lipoyltransferase 1)
- MT-TW (mitochondrially encoded tRNA tryptophan)
- HCFC1 (host cell factor C1)
- NDUFB10 (NADH:ubiquinone oxidoreductase subunit B10)
- HMBS (hydroxymethylbilane synthase)
- SLC25A20 (solute carrier family 25 member 20)
- OXCT1 (3-oxoacid CoA-transferase 1)
- SUGCT (succinyl-CoA:glutarate-CoA transferase)
- THAP11 (THAP domain containing 11)
- SLC25A1 (solute carrier family 25 member 1)
- HMGCS2 (3-hydroxy-3-methylglutaryl-CoA synthase 2)
- NDUFS4 (NADH:ubiquinone oxidoreductase subunit S4)
- ACSF3 (acyl-CoA synthetase family member 3)
- SCO1 (synthesis of cytochrome C oxidase 1)
- GATM (glycine amidinotransferase)
- GATA1 (GATA binding protein 1)
- SUCLG1 (succinate-CoA ligase GDP/ADP-forming subunit alpha)
- MLYCD (malonyl-CoA decarboxylase)
- ABCB7 (ATP binding cassette subfamily B member 7)
- PEX14 (peroxisomal biogenesis factor 14)
- FDFT1 (farnesyl-diphosphate farnesyltransferase 1)
- CBLIF (cobalamin binding intrinsic factor)
- PAH (phenylalanine hydroxylase)
- ACADVL (acyl-CoA dehydrogenase very long chain)
- CD320 (CD320 molecule)
- ACADM (acyl-CoA dehydrogenase medium chain)
- MPC1 (mitochondrial pyruvate carrier 1)
- ECHS1 (enoyl-CoA hydratase, short chain 1)
- MMUT (methylmalonyl-CoA mutase)
- MT-ND1 (mitochondrially encoded NADH dehydrogenase 1)
- D2HGDH (D-2-hydroxyglutarate dehydrogenase)
- SLC52A1 (solute carrier family 52 member 1)
- TAMM41 (TAM41 mitochondrial translocator assembly and maintenance homolog)
- PCK2 (phosphoenolpyruvate carboxykinase 2, mitochondrial)
- NADK2 (NAD kinase 2, mitochondrial)
- MYCN (MYCN proto-oncogene, bHLH transcription factor)
- MPV17 (mitochondrial inner membrane protein MPV17)
- HMGCL (3-hydroxy-3-methylglutaryl-CoA lyase)
- GRHPR (glyoxylate and hydroxypyruvate reductase)
- PPOX (protoporphyrinogen oxidase)
- AGXT (alanine--glyoxylate aminotransferase)
- MT-ND6 (mitochondrially encoded NADH dehydrogenase 6)
- RET (ret proto-oncogene)
- CPT2 (carnitine palmitoyltransferase 2)
- MT-ND5 (mitochondrially encoded NADH dehydrogenase 5)
- PEX1 (peroxisomal biogenesis factor 1)
- SUCLA2 (succinate-CoA ligase ADP-forming subunit beta)
- MT-ND3 (mitochondrially encoded NADH dehydrogenase 3)
- MMAB (metabolism of cobalamin associated B)
- FLAD1 (flavin adenine dinucleotide synthetase 1)
- SLC6A19 (solute carrier family 6 member 19)
- HPD (4-hydroxyphenylpyruvate dioxygenase)
- UROS (uroporphyrinogen III synthase)
- SLC25A21 (solute carrier family 25 member 21)
- ACADSB (acyl-CoA dehydrogenase short/branched chain)
- BCS1L (BCS1 ubiquinol-cytochrome c reductase complex chaperone)
- SCO2 (synthesis of cytochrome C oxidase 2)
- TAT (tyrosine aminotransferase)
- FTCD (formimidoyltransferase cyclodeaminase)
- CPT1A (carnitine palmitoyltransferase 1A)
- KYNU (kynureninase)
- SLC18A2 (solute carrier family 18 member A2)
- CA5A (carbonic anhydrase 5A)
- MT-TK (mitochondrially encoded tRNA lysine)
- CPOX (coproporphyrinogen oxidase)
- SLC25A19 (solute carrier family 25 member 19)
- MMAA (metabolism of cobalamin associated A)
- TCN2 (transcobalamin 2)
- ABCD4 (ATP binding cassette subfamily D member 4)
- LIN28B (lin-28 RNA binding posttranscriptional regulator B)
- IDH2 (isocitrate dehydrogenase (NADP(+)) 2)
- DDC (dopa decarboxylase)
- MT-TV (mitochondrially encoded tRNA valine)
- SLC26A1 (solute carrier family 26 member 1)
- LETM1 (leucine zipper and EF-hand containing transmembrane protein 1)
- MCCC2 (methylcrotonyl-CoA carboxylase subunit 2)
- PDP1 (pyruvate dehydrogenase phosphatase catalytic subunit 1)
- ETFDH (electron transfer flavoprotein dehydrogenase)
- ALDH6A1 (aldehyde dehydrogenase 6 family member A1)
- TFAM (transcription factor A, mitochondrial)
- SLC13A3 (solute carrier family 13 member 3)
- TRMU (tRNA mitochondrial 2-thiouridylase)
- BCKDHA (branched chain keto acid dehydrogenase E1 subunit alpha)
- ACADS (acyl-CoA dehydrogenase short chain)
- LMBRD1 (LMBR1 domain containing 1)
- IVD (isovaleryl-CoA dehydrogenase)
- MCEE (methylmalonyl-CoA epimerase)
- NFU1 (NFU1 iron-sulfur cluster scaffold)
- POLRMT (RNA polymerase mitochondrial)
- HLCS (holocarboxylase synthetase)
- NFS1 (NFS1 cysteine desulfurase)
- SLC22A5 (solute carrier family 22 member 5)
- SDHD (succinate dehydrogenase complex subunit D)
- COX18 (cytochrome c oxidase assembly factor COX18)
- MT-ND4 (mitochondrially encoded NADH dehydrogenase 4)
- UPB1 (beta-ureidopropionase 1)
- DHTKD1 (dehydrogenase E1 and transketolase domain containing 1)
- PCK1 (phosphoenolpyruvate carboxykinase 1)
- IARS2 (isoleucyl-tRNA synthetase 2, mitochondrial)
- MT-ATP6 (mitochondrially encoded ATP synthase 6)
- MMADHC (metabolism of cobalamin associated D)
- PHOX2B (paired like homeobox 2B)

Identifier: HP:0012072
Synonyms: Acidic urine
Parent terms: is a Abnormal urine pH
Child terms with annotated genes: Organic aciduria (124); Lacticaciduria (38); Elevated urine D-lactate level (1)
